Gene group: Peptidase family m12 (M12)
Species: Drosophila melanogaster
Database: FlyBase gene groups
Identifier: FBgg0001518
Child terms with annotated genes: Astacins (AST) (13); M12 non-peptidase homologs (M12-NPH) (1); Adam metalloproteases (ADAM) (4); Adam with thrombospondin motif (ADAMTS) (4)

Astacins (AST) (13):
- CG15253 (uncharacterized protein)
- CG6696 (uncharacterized protein)
- CG5715 (uncharacterized protein)
- CG11865 (uncharacterized protein)
- CG15255 (uncharacterized protein)
- CG10280 (uncharacterized protein)
- tld (tolloid)
- CG15254 (uncharacterized protein)
- Semp1 (Seminal metalloprotease-1)
- CG6763 (uncharacterized protein)
- CG6974 (uncharacterized protein)
- tok (tolkin)
- CG7631 (uncharacterized protein)

M12 non-peptidase homologs (M12-NPH) (1):
- mmd (mind-meld)

Adam metalloproteases (ADAM) (4):
- Kul (Kuzbanian-like)
- kuz (kuzbanian)
- Meltrin (meltrin)
- Tace (tace)

Adam with thrombospondin motif (ADAMTS) (4):
- AdamTS-B (ADAM metallopeptidase with thrombospondin type 1 motif B)
- AdamTS-A (ADAM metallopeptidase with thrombospondin type 1 motif A)
- sona (sol narae)
- stl (stall)
